Organism: Macaca mulatta
Source: Gene Ontology annotations
Aspect: biological process
Evidence codes: IEA electronic annotation; ISS sequence or structural similarity

Genes annotated directly (2):
- NOTCH1 (notch receptor 1): involved in, IEA
- TFAP2B (transcription factor AP-2 beta): involved in, IEA; ISS

Further genes annotated to more specific terms (5):
CALB1, PKD1, AQP2, PTCH1, SHH

GO term: collecting duct development
The process whose specific outcome is the progression of a collecting duct over time, from its formation to the mature structure. The collecting duct responds to vasopressin and aldosterone to regulate water, electrolyte and acid-base balance. It is the final common path through which urine flows before entering the ureter and then emptying into the bladder.
Identifier: GO:0072044
Parent terms: is a tube development; is a animal gross anatomical part developmental process; part of kidney development
Child terms with annotated genes: metanephric collecting duct development (5)
